# 3-isopropylmalate dehydrogenase activity

Organism: Nakaseomyces glabratus CBS 138
Source: Gene Ontology annotations
Aspect: molecular function
Evidence codes: IEA electronic annotation

Catalysis of the reaction: (2R,3S)-3-isopropylmalate + NAD+ = 4-methyl-2-oxopentanoate + CO2 + NADH.

Genes annotated directly (1):
- LEU2 (3-isopropylmalate dehydrogenase): enables, IEA

Identifier: GO:0003862
Parent terms: is a oxidoreductase activity, acting on the CH-OH group of donors, NAD or NADP as acceptor
